Compound: WAY-626249
Species: Homo sapiens
Database: Probes & Drugs

Targets (9):
- ALDH1A1 (aldehyde dehydrogenase 1 family member A1): biochemical pActivity 4.4
- FTL (ferritin light chain): biochemical pActivity 4.9
- HTT (huntingtin): biochemical pActivity 4.65
- KMT2A (lysine methyltransferase 2A): biochemical pActivity 4.55
- MAPT (microtubule associated protein tau): biochemical pActivity 4.6
- MEN1 (menin 1): biochemical pActivity 4.5
- NPC1 (NPC intracellular cholesterol transporter 1): biochemical pActivity 5.45
- NPSR1 (neuropeptide S receptor 1): biochemical pActivity 5.0
- RORC (RAR related orphan receptor C): biochemical pActivity 5.12
